Organism: Bos taurus
Source: Gene Ontology annotations
Aspect: biological process
Evidence codes: IEA electronic annotation

Genes annotated directly: involved in, IEA (5):
DRD2, DRD3, P2RX7, PRKN, RAPGEF4

Further genes annotated to more specific terms (221):
ADCY8 CDK16 SELENOT HCRT PIM3 PPID BAIAP3 GIP SDC1 PTPN23 IL1B SV2C FOXO1 RAB26 MLXIPL SEPTIN5 SCG5 MTERF4 SYP RUFY4 SCT SYT3 HMGCR ARF6 PPP3CB
LOC786363 RHBDF1 HNF4A SLC4A8 NNAT CRH SLC9B2 ADCY5 FKBP1B SLC25A22 ABCC8 RPH3A PLA2G3 SPHK2 SYT12 HTR1B CELA2 HYAL3 VAMP8 SYN1 IRS1 NR1H3 TPCN2 STX1A GCG
SPP1 RAP1B NOTCH1 KCNB1 SDCBP MCU NCKAP1L SYT4 LAMP1 STXBP1 SSTR5 SDC4 ALOX5 IL6 CYP19A1 NKX3-1 A0AAA9SGM6 ATP13A2 EFNA5 CRHR1 SYT8 ERP29 SYT10 GPLD1 GPER1
SIRT4 GHRH PNKD ZP3 GALR1 TNFSF11 UCN3 TFR2 GCK SRRM3 BRSK2 GPR151 CHGA LRRK2 TMED10 ADRA2A RAB27B SNAPIN LGI3 POFUT3 EDN1 CACNA2D1 CARTPT RPH3AL GIPC2
ABCG1 DTNBP1 RHBDF2 RSAD2 GIPC1 VPS4A SLC38A2 MC5R TGFB2 SYT17 GNAQ KCNK9 CLOCK ADCYAP1 ZC3H11A IRS2 INHBB CD200 SEPTIN1 SIRT6 RIMS1 TNFRSF1A CCL5 RAB21 ABCA12
MYO18A SYK CACNG4 DRD4 BGLAP SV2B DNM1L NPVF IER3IP1 F2R SCAMP5 DVL1 CHD7 INHA RFX6 TGFB1 UQCC2 RAB3A PDPK1 PDX1 OR51E2 PRKCB CRY1 GRP ANKRD1
ANG INS LEP CRY2 DPH3 NEUROD1 MCTP2 SNF8 TRPM5 UNC13D ACTN1 ATP9A SYT1 A0AAA9SBU1 A0A3Q1MJG2 G3MYK6 A0A3Q1NCE9 STXBP5L DNM1 RAP1A APOE CD84 TNFRSF11A SERGEF CADPS2
GNAO1 VAMP3 FBXO45 F2RL1 MTNR1B NLGN2 SEPTIN4 CSN1S1 VPS4B INHBA CD177 PREPL NMB KRT20 NR1D1 NR1H4 STXBP2 GH1 FRMD4A STAM SYT7 BLK RAC1 TSPOAP1 CBARP
SYT15B HTR1A SYT11 SNCA PICK1 GOLPH3L ANXA1 G6PC2 OPRM1 GHRL AP1G1 ITGAM IGF1 IFNG C1QTNF3 GJA1 GDF9 STXBP3 FGG DNAJC1 POFUT4

GO term: regulation of secretion by cell
Any process that modulates the frequency, rate or extent of secretion by cell.
Identifier: GO:1903530
Synonyms: regulation of cellular secretion
Parent terms: is a regulation of cellular process; is a regulation of secretion
Regulates: regulates secretion by cell
Child terms with annotated genes: regulation of extracellular matrix constituent secretion (3); regulation of glutamate secretion (1); regulation of serotonin secretion (2); regulation of exocytosis (78); regulation of prostaglandin secretion (2); regulation of hormone secretion (98); regulation of neurotransmitter secretion (30); regulation of catecholamine secretion (6); regulation of protein secretion (100); negative regulation of secretion by cell (57); positive regulation of secretion by cell (101)
